Set: TG(18:4(6Z,9Z,12Z,15Z)/18:2(9Z,12Z)/20:5(5Z,8Z,11Z,14Z,17Z))
Species: Homo sapiens
Database: Harmonizome dataset HMDB Metabolites of Enzymes
Link: http://www.hmdb.ca/metabolites/HMDB55449
Set type: metabolite
Association: protein-metabolite associations by manual literature curation
Measurement: association by literature curation

Genes (34):
- CETP (cholesteryl ester transfer protein)
- CEL (carboxyl ester lipase)
- MGLL (monoglyceride lipase)
- APOA1 (apolipoprotein A1)
- LIPG (lipase G, endothelial type)
- APOA4 (apolipoprotein A4)
- APOC3 (apolipoprotein C3)
- PNPLA4 (patatin like domain 4, phospholipase and triacylglycerol lipase)
- CES1 (carboxylesterase 1)
- CD36 (CD36 molecule (CD36 blood group))
- MOGAT3 (monoacylglycerol O-acyltransferase 3)
- PNPLA3 (patatin like domain 3, 1-acylglycerol-3-phosphate O-acyltransferase)
- APOB (apolipoprotein B)
- CPT1B (carnitine palmitoyltransferase 1B)
- MOGAT1 (monoacylglycerol O-acyltransferase 1)
- LIPA (lipase A, lysosomal acid type)
- CPT2 (carnitine palmitoyltransferase 2)
- LIPC (lipase C, hepatic type)
- APOA5 (apolipoprotein A5)
- MTTP (microsomal triglyceride transfer protein)
- PLB1 (phospholipase B1)
- LIPF (lipase F, gastric type)
- PNLIP (pancreatic lipase)
- MOGAT2 (monoacylglycerol O-acyltransferase 2)
- DGAT1 (diacylglycerol O-acyltransferase 1)
- SLC27A1 (solute carrier family 27 member 1)
- PNLIPRP1 (pancreatic lipase related protein 1)
- CPT1A (carnitine palmitoyltransferase 1A)
- DGAT2 (diacylglycerol O-acyltransferase 2)
- P4HB (prolyl 4-hydroxylase subunit beta)
- PNLIPRP2 (pancreatic lipase related protein 2 (gene/pseudogene))
- LIPE (lipase E, hormone sensitive type)
- LPL (lipoprotein lipase)
- APOE (apolipoprotein E)
